Organism: Homo sapiens
Source: Harmonizome dataset GeneRIF Biological Term Annotations
Set type: biological term
Association: gene-biological term associations from literature-supported statements describing functions of genes
Measurement: association by literature curation

Genes (291):
CASP9, MET, TLR9, CCR2, HMGCR, NOD2, OCLN, PRDX2, SLC2A9, NOS3, SOX11, SLURP1, SLC5A5, TLR4, CRP, PF4, MIR495, FABP1, ATXN7, AKR1C3, AKT1, TNFRSF11B, ADAMTS13, BCL2, HLA-B,
XPA, CDK4, KRT18, CYP19A1, EMD, PRNP, F10, KRAS, CDC20, MAG, PDGFRB, PKLR, ANXA1, KCNK3, NOTCH3, C6, IVL, IGH, HMOX1, HLA-A, SOD1, PPBP, F9, GP1BA, PHB1,
MMP9, MAPK1, FSHR, NQO1, MMP14, FUBP1, FABP2, FOXP3, TNFRSF10B, CD38, DEAF1, ROCK2, MMP1, RIMS3, PRSS1, EEF2, F3, PLAUR, CYP3A5, ADH1B, PRKCZ, HTT, DCX, PLPP3, CYP2C19,
SERPINE1, MST1R, CDK2, BCL2L1, NUMB, VCL, APOL1, UBD, RET, TERT, STXBP3, BCHE, CCNI, HNRNPA1, PLAU, GP9, TGFB1, COCH, FNDC5, HSPA5, NECTIN1, KHSRP, ROCK1, SLC1A2, PTEN,
NGF, ABCG2, ACE2, TRPM8, CA9, GJB2, FADS2, MIF, ITGA3, KIF6, CDK1, EGFR, CA2, IRF9, CYP3A4, ERBB2, HFE, GGCX, ABCA1, GAD2, STAT1, JAK1, TNF, IL6ST, DKK1,
YAP1, TALDO1P1, HIF1A, C3, TYMS, SDHB, GDI2, BIRC6, UCHL1, MSH6, SPINK1, MICA, S100A9, MLH1, SLC26A4, TAGLN3, BRAF, KRT8, ABCG1, ITGA4, MMP2, CD28, PSMA4, DNMT3B, BRD4,
MYF5, CDKN1C, PELP1, AKR1B1, MIR125B2, BCR, CASP3, ADRB2, MOCS2, F2, FLT3, HSPD1, TSC2, TFRC, WNK4, ECE1, MTA3, PITX2, TNFSF10, MTR, HAS1, SMN1, LGMN, NCAM1, HLA-DRB1,
IL2, AMACR, MIR143, KRT1, SPARC, BRCA2, YIPF4, ABCB1, GSTT1, PTMA, CD14, BRCA1, RTN4, PGR, PIK3CD, ITGAV, ADAMTS8, MTOR, COTL1, TGFA, ACE, GSTM1, ATXN3, IL1B, TBPL1,
F11, SRR, IGF1, EXT1, CSPG4, PAX6, VKORC1, SOD2, ACADS, CTLA4, NPM1, ITGB1, MIR145, IL12B, CFL2, APTX, CEP152, THBD, HOOK3, CYP2E1, RIMS2, VHL, MAPT, TGM5, MATN4,
CFL1, RORA, KRT10, ATP7B, ESCO2, AS3MT, CLDN1, FASLG, F5, PTGFR, CETP, C5AR2, PTGS2, HLA-DQB1, AZU1, LMNA, ALK, TSC1, FADS1, MTHFR, MSH2, TMEM86B, SDHD, FOXO1, NKX3-1,
DSG3, LRRK2, HLA-C, MAPK8, SLC67A1-AS, GLRX3, NOS1, FMNL1, PDGFRA, ACY1, YWHAG, TP53, COMT, SHH, EPOR, PDLIM5, GP1BB, TTR, AR, CACNA1A, KCNK9, ADIPOQ, ANXA2, MMP7, MAVS,
SALL4, TRPV1, C9orf72, UGCG, G6PD, CDH1, GLO1, ESR1, RNASEL, MVP, ITGA2, CYP1B1, CYP2D6, RELA, OGG1, ADAMTS4

Set: western
